Phenotype: abnormal hair follicle physiology
Species: Mus musculus
Database: Mouse Genome Informatics, Mammalian Phenotype annotations of single-gene genotypes
Description: any functional anomaly of the invagination of the epidermis from which the hair shaft develops
Identifier: MP:0011194
Parent terms: is a abnormal skin adnexa physiology
Child terms with annotated genes: increased hair follicle apoptosis (6); abnormal hair follicle cell proliferation (2)

Genes whose perturbation gives this phenotype (2):
- Acer1 (alkaline ceramidase 1): Acer1<tm1(KOMP)Vlcg>/Acer1<tm1(KOMP)Vlcg> PMID:29056331
- Zdhhc21 (zinc finger, DHHC domain containing 21): Zdhhc21<dep>/Zdhhc21<dep> PMID:19956733

Further genes annotated to more specific terms (7):
Ctnnb1 Fgf10 Krt17 Pkp3 Sgk3 Vdr Zmpste24
